# PD228545

Organism: Homo sapiens
Source: Probes & Drugs

Targets (8):
- ALDH1A1 (aldehyde dehydrogenase 1 family member A1): biochemical pActivity 4.7
- DYRK1A (dual specificity tyrosine phosphorylation regulated kinase 1A): biochemical pActivity 5.64
- FFP: biochemical pActivity 4.35
- FTL (ferritin light chain): biochemical pActivity 4.55
- HPGD (15-hydroxyprostaglandin dehydrogenase): biochemical pActivity 4.85
- HSD17B10 (hydroxysteroid 17-beta dehydrogenase 10): biochemical pActivity 5.4
- PKM (pyruvate kinase M1/2): biochemical pActivity 5.4
- TSHR (thyroid stimulating hormone receptor): biochemical pActivity 5.5
